Disease: primary ciliary dyskinesia 35
Species: Homo sapiens
Database: Rat Genome Database disease ontology annotations
Description: A primary ciliary dyskinesia that is characterized by autosomal recessive inheritance with absent outer dynein arms, immotile cilia, variable occurence of laterality defects and recurrent upper and lower respiratory infections and has material basis in homozygous mutation in the TTC25 gene on chromosome 17q21.
Identifier: DOID:0110620
Synonyms: CILD35; ODAD4-RELATED CONDITION; primary ciliary dyskinesia 35 with or without situs inversus
Parent terms: is a primary ciliary dyskinesia
Evidence codes: IAGP association of genotype and phenotype; ISS sequence or structural similarity

Genes annotated directly (1):
- ODAD4 (outer dynein arm docking complex subunit 4): IAGP from ClinVar; IAGP from OMIM; IAGP from ClinVar PMID:25741868; 1 more
